Relations of Homo sapiens PRODH in curated interaction databases, through Pathway Commons

PRODH interacts with BRAP (IntAct/BioGRID) [PMID 28514442, 33961781]; CAPN11 (BioGRID) [PMID 26344197]; HSPA1L (BioGRID) [PMID 33961781]; HSPA2 (IntAct/BioGRID) [PMID 28514442, 33961781]; HSPA6 (IntAct/BioGRID) [PMID 28514442]; HSPA8 (IntAct/BioGRID) [PMID 28514442, 33961781]; KPRP (BioGRID) [PMID 33961781]; SLC23A3 (IntAct/BioGRID) [PMID 28514442, 33961781]; TUBA4A (IntAct/BioGRID) [PMID 28514442]; TUSC2 (BioGRID) [PMID 33961781].